Organism: Mus musculus
Source: Enrichr library TRRUST Transcription Factors 2019
Set type: curated targets of a transcription factor
Resource: https://www.grnpedia.org/trrust/

Genes (23):
Axin2, Brip1, Cdh1, Cdkn2a, Ikbkb, Lama4, Lif, Mycn, Nfkb2, Myc, Nr4a2, Pou5f1, Prrc2a, Ptgs2, Pttg1, Scgb1a1, Sftpb, Sftpc, Snai1, Snai2, Socs3, Sox2, Stat3

Set: FOXM1 mouse
